GO0048019 receptor antagonist activity
Homo sapiens, miEAA, miRWalk GO mature

microRNAs (10):
hsa-miR-26b-5p hsa-miR-1-3p hsa-miR-615-3p hsa-miR-148b-3p hsa-miR-124-3p hsa-miR-335-5p hsa-miR-142-3p hsa-miR-29a-3p hsa-miR-31-5p hsa-miR-92a-3p
